# Twist1 (twist basic helix-loop-helix transcription factor 1)

Organism: Mus musculus
Source: TFLink, small-scale evidence

Targets (30):
- Abcg2 (ATP binding cassette subfamily G member 2 (Junior blood group)): inferred by curator [TRRUST]; PMID 26122848, 29087512
- Alx3 (aristaless-like homeobox 3): inferred by curator [TRRUST]; PMID 29087512, 23181698
- Brd4 (bromodomain containing 4): inferred by curator [TRRUST]; PMID 24525235, 29087512
- Cdh1 (cadherin 1): inferred by curator [TRRUST]; PMID 29087512, 21876555
- Cdkn1a (cyclin dependent kinase inhibitor 1A): inferred by curator [TRRUST]; PMID 18211587, 29087512
- Ckm (creatine kinase, muscle): inferred by curator [TRRUST]; PMID 18211587, 9168805, 29087512
- Col2a1 (collagen, type II, alpha 1): inferred by curator [TRRUST]; PMID 29087512, 20804746
- Dkk1 (dickkopf WNT signaling pathway inhibitor 1): inferred by curator [TRRUST]; PMID 18453541, 29087512
- Esr1 (estrogen receptor 1 (alpha)): inferred by curator [TRRUST]; PMID 22056872, 29087512
- Fgf10 (fibroblast growth factor 10): inferred by curator [TRRUST]; PMID 29087512, 22972545
- Fgf2 (fibroblast growth factor 2): inferred by curator [TRRUST]; PMID 11169739, 29087512
- Fgfr2 (fibroblast growth factor receptor 2): inferred by curator [TRRUST]; PMID 29087512, 22972545
- Hoxa9 (homeobox A9): inferred by curator [TRRUST]; PMID 29087512, 23982216
- Il12rb2 (interleukin 12 receptor, beta 2): inferred by curator [TRRUST]; PMID 22685315, 29087512
- Il6ra (interleukin 6 receptor, alpha): inferred by curator [TRRUST]; PMID 23935104, 29087512
- Mme (membrane metallo endopeptidase): inferred by curator [TRRUST]; PMID 29087512, 24895167
- Mmp12 (matrix metallopeptidase 12): inferred by curator [TRRUST]; PMID 29087512, 24895167
- Pdgfra (platelet derived growth factor receptor, alpha polypeptide): inferred by curator [TRRUST]; PMID 21397860, 29087512
- Postn (periostin, osteoblast specific factor): inferred by curator [TRRUST]; PMID 12210745, 29087512
- Runx3 (runt related transcription factor 3): inferred by curator [TRRUST]; PMID 22685315, 29087512
- Shh (sonic hedgehog signaling molecule): inferred by curator [TRRUST]; PMID 29087512, 20826535
- Sox10 (SRY (sex determining region Y)-box 10): inferred by curator [TRRUST]; PMID 29087512, 23555309
- Sox9 (SRY (sex determining region Y)-box 9): inferred by curator [TRRUST]; PMID 29087512, 22532563
- Tbx20 (T-box 20): inferred by curator [TRRUST]; PMID 29087512, 20804746
- Tbx21 (T-box 21): inferred by curator [TRRUST]; PMID 22685315, 29087512
- Tek (TEK receptor tyrosine kinase): inferred by curator [TRRUST]; PMID 24023872, 29087512
- Tnf (tumor necrosis factor): inferred by curator [TRRUST]; PMID 29087512, 16831897
- Trp53 (transformation related protein 53): inferred by curator [TRRUST]; PMID 22975381, 29087512, 23291986
- Zeb1 (zinc finger E-box binding homeobox 1): inferred by curator [TRRUST]; PMID 21317430, 29087512
- Zyx (zyxin): inferred by curator [TRRUST]; PMID 29087512, 19439447
